Organism: Mus musculus
Source: miEAA, TransmiR Transcription factors precursor

microRNAs (1):
mmu-mir-6236

microRNA set: Taf9b
